Organism: Candida albicans SC5314
Source: Gene Ontology annotations
Aspect: cellular component
Evidence codes: IBA biological aspect of ancestor

Genes annotated directly (1):
- CAALFM_C501170WA (uncharacterized protein): part of, IBA

GO term: endoplasmic reticulum palmitoyltransferase complex
A complex of the endoplasmic reticulum that catalyzes S-palmitoylation, the addition of palmitate (C16:0) or other long-chain fatty acids to proteins at a cysteine residue.
Identifier: GO:0031211
Parent terms: is a palmitoyltransferase complex; is a endoplasmic reticulum protein-containing complex
